# abnormal pulmonary artery morphology

Organism: Mus musculus
Source: Mouse Genome Informatics, Mammalian Phenotype annotations of single-gene genotypes

any structural anomaly of the artery that arises from the right ventricle and conveys unaerated blood to the lungs

Genes whose perturbation gives this phenotype (29):
- Adora2a (adenosine A2a receptor): Adora2a<tm1Jfc>/Adora2a<tm1Jfc> PMID:20938208
- Amn (amnionless): Amn<b2b2259Clo>/Amn<b2b2259Clo>
- Atp13a3 (ATPase type 13A3): Atp13a3<em2H>/Atp13a3<+> PMID:38626311
- b2b2966Clo: b2b2966Clo/b2b2966Clo
- Bmpr2 (bone morphogenetic protein receptor type 2): Bmpr2<tm1Kmi>/Bmpr2<+> PMID:15286002; Bmpr2<tm1Mmue>/Bmpr2<+> PMID:26076038
- Cdo1 (cysteine dioxygenase 1, cytosolic): Cdo1<tm1.1Mhst>/Cdo1<tm1.1Mhst> PMID:21693692
- Cplane2 (ciliogenesis and planar polarity effector 2): Cplane2<b2b2804Clo>/Cplane2<b2b2804Clo>
- Ddah1 (dimethylarginine dimethylaminohydrolase 1): Ddah1<tm1Pval>/Ddah1<+> PMID:17273169
- Eln (elastin): Eln<tm1Dyl>/Eln<tm1Dyl> PMID:9607766
- Ephb4 (Eph receptor B4): Ephb4<b2b2412Clo>/Ephb4<b2b2412Clo>
- Foxf1 (forkhead box F1): Foxf1<em1Vvk>/Foxf1<+> PMID:31199666
- Foxm1 (forkhead box M1): Foxm1<tm1.1Rhc>/Foxm1<tm1.1Rhc> PMID:15817462
- Gt(ROSA)26Sor (gene trap ROSA 26, Philippe Soriano): Gt(ROSA)26Sor<tm1(RNAi:Bmpr2)Dliu>/Gt(ROSA)26Sor<+> PMID:17496203
- Hey2 (hairy/enhancer-of-split related with YRPW motif 2): Hey2<tm1Mtc>/Hey2<tm1Mtc> PMID:16242143
- Hif3a (hypoxia inducible factor 3, alpha subunit): Hif3a<tm1Mym>/Hif3a<tm1Mym> PMID:18070924
- Jmjd6 (jumonji domain containing 6): Jmjd6<tm1Gbf>/Jmjd6<tm1Gbf> PMID:15615595
- Lama5 (laminin, alpha 5): Lama5<b2b2966.1Clo>/Lama5<b2b2966.1Clo>
- Lox (lysyl oxidase): Lox<tm1Soin>/Lox<tm1Soin> PMID:16192629
- Mirc33: Mirc33<tm1.1Wtsi>/Mirc33<tm1.1Wtsi> PMID:30346946
- Nos3 (nitric oxide synthase 3, endothelial cell): Nos3<tm1Unc>/Nos3<tm1Unc> PMID:15821017
- Nprl3 (nitrogen permease regulator-like 3): Nprl3<tm1.1Drhi>/Nprl3<tm1.1Drhi> PMID:22538705
- Nrp1 (neuropilin 1): Nrp1<tm1Hfu>/Nrp1<tm1Hfu> PMID:10518505
- Pdgfrb (platelet derived growth factor receptor, beta polypeptide): Pdgfrb<b2b2903Clo>/Pdgfrb<b2b2903Clo>
- Rere (arginine glutamic acid dipeptide (RE) repeats): Rere<eyes3>/Rere<om> PMID:23451234
- Shh (sonic hedgehog signaling molecule): Shh<tm1(EGFP/cre)Cjt>/Shh<tm1(EGFP/cre)Cjt> PMID:23873040
- Slc6a4 (solute carrier family 6 (neurotransmitter transporter, serotonin), member 4): Slc6a4<tm1Kpl>/Slc6a4<tm1Kpl> PMID:10841514
- Sod3 (superoxide dismutase 3, extracellular): Sod3<tm1Svp>/Sod3<tm1Svp> PMID:25085920
- Vegfb (vascular endothelial growth factor B): Vegfb<tm1Gfk>/Vegfb<tm1Gfk> PMID:12123775
- Vip (vasoactive intestinal polypeptide): Vip<tm1Clw>/Vip<tm1Clw> PMID:17309917

Further genes annotated to more specific terms (48):
Adam19, b2b1117Clo, b2b1249Clo, b2b134Clo, b2b1827Clo, b2b191Clo, b2b1941Clo, b2b2025.2Clo, b2b2025Clo, b2b2140Clo, b2b246Clo, b2b3077Clo, b2b370Clo, b2b520Clo, b2b942Clo, Bmp10, Cav1, Cavin2, Cited2, Cntrl, Cplane1, Cxcl16, Dnah11, Dnah5, Dync2h1,
Epas1, Fgf10, Fgfr2, Fuz, Gja5, Ift88, Kif15, Kif7, Map2k1, Mgp, Nkx2-5, Ntf3, Plvap, Psph, Ptger4, Ptk7, Rarb, Rxra, Tbc1d32, Tgfb2, Vegfa, Wfdc2, Wnt5a

Identifier: MP:0000484
Parent terms: is a abnormal artery morphology
Child terms with annotated genes: abnormal pulmonary endothelial cell surface (5); aortopulmonary window (2); pulmonary artery stenosis (9); pulmonary artery hypoplasia (21); pulmonary arteriovenous malformation (1); absent pulmonary artery (3); dilated pulmonary artery (4); aorta pulmonary collateral arteries (7); abnormal pulmonary artery origin (1)
